Organism: Homo sapiens
Source: miEAA, miRWalk GO mature

microRNAs (7):
- hsa-miR-105-5p
- hsa-miR-106b-5p
- hsa-miR-124-3p
- hsa-miR-146a-5p
- hsa-miR-19a-3p
- hsa-miR-19b-3p
- hsa-miR-335-5p

microRNA set: GO0034123 positive regulation of toll like receptor signaling pathway
